# embryonic camera-type eye development

Organism: Sus scrofa
Source: Gene Ontology annotations
Aspect: biological process
Evidence codes: IEA electronic annotation

The process occurring during the embryonic phase whose specific outcome is the progression of the eye over time, from its formation to the mature structure.

Genes annotated directly (1):
- ALDH1A3 (aldehyde dehydrogenase 1 family member A3): involved in, IEA

Further genes annotated to more specific terms (10):
FOXF2, HIPK1, HIPK2, PHACTR4, PROX1, SIX3, SOX11, STRA6, TH, TWIST1

Identifier: GO:0031076
Synonyms: embryonic eye development
Parent terms: is a camera-type eye development; is a embryonic organ development
Child terms with annotated genes: embryonic camera-type eye morphogenesis (10)
